# Zfp626 (zinc finger protein 626)

Organism: Mus musculus
Source: DoRothEA, low-confidence levels D and E
Confidence scale: A (highest, curated) to E (lowest, predicted from motifs or co-expression)

Confidence E, positive mode of regulation (188):
0610030E20Rik, 4930503L19Rik, Aasdh, Adnp, Akap11, Alg10, Ap5m1, Aste1, Atf7ip, Atg4c, Atm, Atosa, Bbs10, Bhlhb9, Bicral, Bkgd, Btrc, C2cd5, Casp8ap2, Cbr4, Cd47, Cdc40, Cdk13, Cep97, Cept1,
Cggbp1, Cmtr2, Cpox, Creb1, Csrnp1, Dcaf17, Dclre1c, Dffb, Edrf1, Eed, Efcab7, Elmod2, Epg5, Ercc6, Eri2, Etfbkmt, Exoc1, Fam149b, Fancl, Fastkd3, Fbxo22, Fignl1, Fpgt, Fut10, Gabpa,
Gin1, Gopc, Gtf2a1, Haus3, Hfe, Hif1an, Hycc2, Ice2, Ift80, Ints2, Jrk, Jrkl, Kbtbd6, Kbtbd7, Klhdc10, Klhl12, Klhl28, Klhl9, Krcc1, Krit1, Med23, Mitd1, Mlh3, Mtnap1, Mtrf1,
Ncoa2, Nfxl1, Nme6, Nsun3, Orc4, Osgepl1, Pank2, Phf6, Pigm, Pign, Pigv, Pkn2, Polh, Ppip5k2, Prr14l, Ptcd2, Ptpn4, Pus7l, Rad17, Rbm48, Rbm4b, Rchy1, Rest, Rfx7, Rgs17,
Rnasel, Rnf170, Rpap2, Rsl1, Rsph3a, Rsph3b, Sass6, Saxo6, Scai, Scyl3, Sike1, Skp2, Slc25a40, Slc35b3, Slc35e2, Slc38a9, Slf2, Slfn1, Slfn2, Slfn3, Slfn4, Slx4ip, Smarcad1, Snrnp48, Spast,
Spin4, Stam2, Tasor, Tceanc2, Tefm, Tgds, Tia1, Tmem260, Tmem68, Togaram1, Trim2, Trip11, Trmt10b, Trmt13, Trmt1l, Ttc5, Ttc9c, Usp33, Vps50, Wdr11, Wdr5b, Wdsub1, Zbtb14, Zbtb3, Zbtb37,
Zbtb41, Zfp112, Zfp14, Zfp174, Zfp182, Zfp260, Zfp273, Zfp3, Zfp30, Zfp322a, Zfp354c, Zfp397, Zfp429, Zfp445, Zfp455, Zfp456, Zfp493, Zfp518a, Zfp58, Zfp605, Zfp62, Zfp623, Zfp661, Zfp691, Zfp708,
Zfp72, Zfp85, Zfp87, Zfp872, Zfp874a, Zfp874b, Zfy1, Zfy2, Zkscan3, Zkscan4, Zkscan7, Zmym1, Zscan26
